cardia cancer
Mus musculus, Rat Genome Database disease ontology annotations

A cancer located in the gastric cardia.

Identifier: DOID:10548
Synonyms: Ca cardia - stomach; malignant neoplasm of cardia of stomach
Parent terms: is a stomach cancer
Child terms with annotated genes: gastric cardia carcinoma (2)
Evidence codes: ISO sequence orthology

Shown not to apply (1):
- Mthfr (methylenetetrahydrofolate reductase): no association, ISO PMID:24615072

Further genes annotated to more specific terms (2):
- Alb (albumin)
- Xrcc1 (X-ray repair complementing 1)
